Relations of Homo sapiens NLGN2 in MSigDB transcription factor motif sets, through Pathway Commons

NLGN2 has its expression controlled by ATP12A; ESR1; GTF2A1; GTF2A2; HNF1A; IRF1; LHX3; MAFG; MAZ; MYB; MYOD1; NFE2L1; NKX2-1; PAX4; PRRX2; RFX1; SMAD3; SP3; TFCP2; TP53; VDR; VSX1; ZIC1; ZIC2; ZIC3.